GO term: skeletal muscle satellite cell maintenance involved in skeletal muscle regeneration
Species: Gallus gallus
Database: Gene Ontology annotations
Description: Any process by which the number of skeletal muscle satellite cells in a skeletal muscle is maintained during muscle regeneration. There are at least three mechanisms by which this is achieved. Skeletal muscle satellite stem cell asymmetric division ensures satellite stem cell numbers are kept constant. Symmetric division of these cells amplifies the number of skeletal muscle satellite stem cells. Some adult skeletal muscle myoblasts (descendants of activated satellite cells) can develop back into quiescent satellite cells, replenishing the overall pool of satellite cells.
Identifier: GO:0014834
Synonyms: satellite cell compartment self-renewal involved in skeletal muscle regeneration; satellite cell population maintenance
Parent terms: is a maintenance of cell number; part of skeletal muscle tissue regeneration
Aspect: biological process
Evidence codes: IEA electronic annotation

Genes annotated directly (1):
- IGF1 (insulin like growth factor 1): involved in, IEA
